# TG(24:1(15Z)/18:0/22:5(7Z,10Z,13Z,16Z,19Z))

Organism: Homo sapiens
Source: Harmonizome dataset HMDB Metabolites of Enzymes
Set type: metabolite
Association: protein-metabolite associations by manual literature curation
Measurement: association by literature curation

Genes (34):
- APOA1 (apolipoprotein A1)
- APOA4 (apolipoprotein A4)
- APOA5 (apolipoprotein A5)
- APOB (apolipoprotein B)
- APOC3 (apolipoprotein C3)
- APOE (apolipoprotein E)
- CD36 (CD36 molecule (CD36 blood group))
- CEL (carboxyl ester lipase)
- CES1 (carboxylesterase 1)
- CETP (cholesteryl ester transfer protein)
- CPT1A (carnitine palmitoyltransferase 1A)
- CPT1B (carnitine palmitoyltransferase 1B)
- CPT2 (carnitine palmitoyltransferase 2)
- DGAT1 (diacylglycerol O-acyltransferase 1)
- DGAT2 (diacylglycerol O-acyltransferase 2)
- LIPA (lipase A, lysosomal acid type)
- LIPC (lipase C, hepatic type)
- LIPE (lipase E, hormone sensitive type)
- LIPF (lipase F, gastric type)
- LIPG (lipase G, endothelial type)
- LPL (lipoprotein lipase)
- MGLL (monoglyceride lipase)
- MOGAT1 (monoacylglycerol O-acyltransferase 1)
- MOGAT2 (monoacylglycerol O-acyltransferase 2)
- MOGAT3 (monoacylglycerol O-acyltransferase 3)
- MTTP (microsomal triglyceride transfer protein)
- P4HB (prolyl 4-hydroxylase subunit beta)
- PLB1 (phospholipase B1)
- PNLIP (pancreatic lipase)
- PNLIPRP1 (pancreatic lipase related protein 1)
- PNLIPRP2 (pancreatic lipase related protein 2 (gene/pseudogene))
- PNPLA3 (patatin like domain 3, 1-acylglycerol-3-phosphate O-acyltransferase)
- PNPLA4 (patatin like domain 4, phospholipase and triacylglycerol lipase)
- SLC27A1 (solute carrier family 27 member 1)

Link: http://www.hmdb.ca/metabolites/HMDB51978
